Organism: Homo sapiens
Source: Harmonizome dataset GO Biological Process Annotations 2015
Set type: biological process

Genes (13):
- ADA (adenosine deaminase)
- ADAM8 (ADAM metallopeptidase domain 8)
- BLM (BLM RecQ like helicase)
- BMP4 (bone morphogenetic protein 4)
- CASP8 (caspase 8)
- HIF1A (hypoxia inducible factor 1 subunit alpha)
- JAK3 (Janus kinase 3)
- NFKBID (NFKB inhibitor delta)
- RAG1 (recombination activating 1)
- RORC (RAR related orphan receptor C)
- TP53 (tumor protein p53)
- WNT5A (Wnt family member 5A)
- ZC3H8 (zinc finger CCCH-type containing 8)

Gene set: regulation of thymocyte apoptotic process
Any process that modulates the occurrence or rate of thymocyte death by apoptotic process. (Gene Ontology, GO_0070243)
Link: http://amigo.geneontology.org/amigo/term/GO:0070243
